Organism: Homo sapiens
Source: Harmonizome dataset PFOCR Pathway Figure Associations 2023
Set type: pathway

Genes (11):
PLCG1, CD28, PDK1, LAT, ITK, BCL10, GRB2, MALT1, CD4, RAF1, LCK

Gene list: PMC2826677__F1
T-cell activation, proximal signalling complex and activation of transcription factors (Pathway Figure Optical Character Recognition, )
Study: PMC2826677
Link: https://pfocr.wikipathways.org/figures/PMC2826677__F1.html
